Transcription factor: HOXD11 (homeobox D11)
Species: Homo sapiens
Database: TransmiR v3, ChIP-seq

Level 2: binding at a promoter supported by high-throughput data (2):
hsa-mir-4485 hsa-mir-4461
